GO term: vestibular reflex
Species: Danio rerio
Database: Gene Ontology annotations
Description: A reflex process in which a response to an angular or linear acceleration stimulus begins with an afferent nerve impulse from a receptor in the inner ear and ends with the compensatory action of eye muscles. Signaling never reaches a level of consciousness.
Identifier: GO:0060005
Parent terms: is a reflex
Aspect: biological process
Evidence codes: IBA biological aspect of ancestor; IMP mutant phenotype

Genes annotated directly (6):
- nsfa (N-ethylmaleimide-sensitive factor a): acts upstream of or within, IMP PMID:37027300
- pax5 (paired box 5): acts upstream of or within, IMP PMID:17013878
- slc17a8 (solute carrier family 17 member 8): acts upstream of or within, IMP PMID:18305245
- tmc1 (transmembrane channel-like 1): involved in, IBA
- tmc2a (transmembrane channel-like 2a): involved in, IBA
- tmc2b (transmembrane channel-like 2b): involved in, IBA
